Organism: Rattus norvegicus
Source: Reactome, Enrichment Map gene sets
Note: members projected from human orthologs

Genes (9):
App LOC134483981 Capza2 Ager Capza1 Hmgb1l2 S100b Hmgb1l1 Hmgb1

Pathway: Advanced glycosylation endproduct receptor signaling
Identifier: 10185747
